Organism: Homo sapiens
Source: Alliance of Genome Resources disease annotations
Evidence codes: IAGP association of genotype and phenotype; IDA direct assay; IEP expression pattern

Associated genes (14):
- TSC2 (TSC complex subunit 2): implicated, IAGP PMID:20639436; IAGP PMID:10823953; IAGP
- CPT1A (carnitine palmitoyltransferase 1A): marker, IEP PMID:29885404
- MMP9 (matrix metallopeptidase 9): marker, IEP PMID:18760908
- GAPDH (glyceraldehyde-3-phosphate dehydrogenase): marker, IEP PMID:29885404
- GLS (glutaminase): marker, IEP PMID:29885404
- TSC1 (TSC complex subunit 1): implicated, IAGP
- RICTOR (RPTOR independent companion of MTOR complex 2): marker, IEP PMID:29885404
- ESR1 (estrogen receptor 1): marker, IEP PMID:18285421
- NOS3 (nitric oxide synthase 3): marker, IEP PMID:11306434
- SLC16A1 (solute carrier family 16 member 1): marker, IEP PMID:29885404
- SRF (serum response factor): marker, IEP PMID:12654640 | implicated, IDA PMID:12654640
- ACSS2 (acyl-CoA synthetase short chain family member 2): marker, IEP PMID:29885404
- STAT1 (signal transducer and activator of transcription 1): marker, IEP PMID:15994429
- STAT3 (signal transducer and activator of transcription 3): marker, IEP PMID:15994429

Disease: lymphangioleiomyomatosis
A lung disease that is characterized by progressive cystic destruction of the lung and lymphatic abnormalities, frequently associated with renal angiomyolipomas.
Identifier: DOID:3319
Synonyms: LAM; lung lymphangioleiomyomatosis; lymphangioleiomyomatoses; lymphangiomyomatoses; lymphangiomyomatosis; pulmonary lymphangioleiomyomatosis
Parent terms: is a perivascular epithelioid cell tumor; is a lung disease; is a Lymphangiomyoma
